Organism: Homo sapiens
Source: Harmonizome dataset CCLE Cell Line Gene Expression Profiles
Set type: cell line
Association: gene-cell line associations by differential expression of gene across cell lines
Measurement: gene expression by microarray

High expression (163):
NCLN, COL9A3, FAM47C, CRYGB, MELTF, MRGPRX3, TAC1, URM1, SPATS1, HMCN1, ZNF32-AS3, BFAR, LOXL3, DNAJA3, C3orf70, FAM20A, UBN1, OR2M4, SYNM, TSHB, CADM3, MAEL, IL1RAP, HMG20B, FRMD5,
ZNF557, KCNJ10, ART3, TRIM48, SSX5, FOXD3, EIF2AK4, SLAMF9, HPS5, NGFR, DDX4, FMR1NB, CNP, HSPA5, TMEM229B, SKIC8, MUC7, PI15, CBLN4, PSMA7, SNX10, HLA-DPB1, CHL1, CPXM2, SUSD5,
MOSMO, MMP16, KCTD15, MAG, PIK3R4, ZNF827, RPUSD3, GAS7, DPM1, STK11IP, KLF9, USP53, SLC35F1, CDH19, CSRP2, ITIH5, MIMS1, SLC30A8, NFATC2, MOG, FAM167B, TIMP3, CRTAP, NAGPA, SNRPB2,
PMP22, B3GNT7, SPATA13, DEPDC7, MRPS18A, FLT1, ACKR1, FTSJ3, CSNK1A1P1, GPR17, ANO4, ST8SIA1, TRPV4, ARHGAP5-AS1, ANKS3, TF, CTSK, ANKH, AKT1S1, FGL2, PRSS33, CHL1-AS2, LRRFIP2, SEC14L2, TRIM51,
TIMMDC1, CSPG4, PFKFB4, ZNF598, FMN2, RAB5C, KDR, EIF2B1, WWTR1, IFT81, SSUH2, LINC00326, LRP2, RAE1, PRIMA1, MMP8, SHISAL1, LGI3, ENTHD1, MFSD12, HLA-DMA, DHX36, INPP5F, ATG101, TRPM3,
CCT8L2, LOC253044, ITGA9, CERS1, SRGAP2, HLA-DRB6, TDRD3, SPON2, HYAL6P, MRGPRX1, ACP5, SOX5, RTF2, FOXR2, MBD6, LINC00189, CTNNA1, PAQR4, KAT2B, SH3TC2, SOX10, LOC441601, PSMB4, TMTC2, PCBP4,
SH3BP5, LOC339975, RCN2, TEX41, S100B, RPL23AP32, CIAO1, UCN2, ABCB5, IMMP2L, AQP1, RNF17, GALNT2

Low expression (226):
TMEM147, SLC35G3, LOC100506469, LRRC27, LINC00593, BPIFA1, LINC00112, LINC00487, CR1L, UGT3A1, RNF39, LOC100505878, IL36R, PCDH11X, YWHAH-AS1, AHI1-DT, APOBEC2, TAS2R40, FGL1, MS4A4A, TMC4, BHMT2, TMSB4Y, FAM221B, RRH,
OVGP1, KLK12, TLL2, FAM178B, MYL1, CLSTN3, KLK4, GSDMB, BEND4, WDR44, LOC727924, NRIP2, LINC01547, LCNL1, LHX3, SIRT1, CEBPE, MUC12, PTGDR, SALL3, APOF, GAST, SLC29A2, CYP2E1, OTP,
TLK1, RTN3, FOXP1, LOC100288637, TAGAP, CARNS1, LRRN4CL, LCN8, CBR3-AS1, MYADML2, FNDC5, SLC22A12, SH2D2A, CDSN, OR8D2, DEFB1, P2RX6, POLR2J4, CLDN11, KRTAP4-7, COL25A1, RGN, NEUROD4, BDKRB1, CATSPER3,
MIR3936HG, C14orf39, GNAO1-AS1, ITGAD, GLS2, XG, NRAP, IGF2BP2-AS1, LOC100506851, ANKUB1, ARC, ALOX15, SLC52A1, IL22RA1, HSD17B2, CPB2, UTS2, TREML3P, SELE, UBE2A, USP31, G6PC2, C20orf181, SIGLEC1, EPSTI1,
ATP2B3, EZHIP, HEBP2, CYP2B7P, AMHR2, MSS51, SPATA45, KCNB2, OLAH, ESRRB, CD3E, KRTAP4-5, LOC100506207, ITK, CCIN, HTATSF1, KHDC1, CFAP251, LOC285627, KIRREL3, ABCB11, KLHL35, RABGEF1, CNOT6L, OGT,
SSR4, ZDHHC2, PADI2, LAMB2P1, IL31RA, SLC49A3, CCDC191, CCL23, SLC34A3, NEU3, ZNF385C, DRC2, SCN10A, AK9, KLHDC9, LOC100507250, CBFA2T2, VAV1, CD3G, PLA2G5, ATP11A, PGC, KCNA6, C3orf18, HMX2,
IL21R, EXD1, GSC2, PDX1, MEAF6, FAM107A, PHF6, TAFAZZIN, GARNL3, CXCR4, CHMP1B, WDR93, TCERG1L, TRPV1, ADGRG3, ZXDB, LOC283887, ABCB7, SPI1, SLC45A1, PSEN1, CLTRN, RBKS, VWA5B1, SPAG5-AS1,
GRIPAP1, FAM9B, BCORL1, LOC645188, PAMR1, NID2, BPIFA3, RXFP2, STXBP2, AMELY, INGX, KISS1R, RNF103, TNFRSF13C, ALDH2, C6orf118, TBC1D22B, SRRM4, PCF11, SEZ6, SMPDL3B, DDX53, TRIM61, OR2S2, IGKV1D-8,
GUCY1B2, FBN3, N4BP2L2-IT2, TAFA1, LOC100133461, LOC100130357, POLL, LRRN2, LOC100506082, ZNF835, PMFBP1, GPR88, ADGB, SIKE1, LOC100652999, PRDM10-DT, XGY2, HSBP1L1, TMC1, MALRD1, NFX1, ZNF75D, DNALI1, TCP10L, NCR1,
LHFPL1

Gene list: HT144
Homo sapiens (human), morphology: fibroblast, tissue: metastatic site: subcutaneous tissue malignant melanoma, established from a 29-year-old caucasian men. (BRENDA Tissue and Enzyme Source Ontology, BTO_0001406)
